Organism: Mus musculus
Source: Gene Ontology annotations
Aspect: cellular component
Evidence codes: ISO sequence orthology

Genes annotated directly (1):
- Arpc3 (actin related protein 2/3 complex, subunit 3): located in, ISO

GO term: growth cone leading edge
That part of the growth cone which represents the distal part of the structure.
Identifier: GO:0061850
Parent terms: is a cell leading edge; part of peripheral region of growth cone
